microRNA set: AGCCUCG
Species: Mus musculus
Database: miEAA, miRBase Seed family mature

microRNAs (1):
- mmu-miR-681
